# WAY-632889

Organism: Homo sapiens
Source: Probes & Drugs

Targets (7):
- FTL (ferritin light chain): biochemical pActivity 4.7
- HSD17B10 (hydroxysteroid 17-beta dehydrogenase 10): biochemical pActivity 4.55
- MAPT (microtubule associated protein tau): biochemical pActivity 5.55
- LMNA (lamin A/C): biochemical pActivity 4.9
- KDM4E (lysine demethylase 4E): biochemical pActivity 4.45
- HPGD (15-hydroxyprostaglandin dehydrogenase): biochemical pActivity 4.9
- ALDH1A1 (aldehyde dehydrogenase 1 family member A1): biochemical pActivity 4.55
